Organism: Gallus gallus
Source: Gene Ontology annotations
Aspect: cellular component
Evidence codes: IBA biological aspect of ancestor

Genes annotated directly (1):
- LYRM4 (LYR motif containing 4): part of, IBA

Further genes annotated to more specific terms (4):
- NDUFAB1 (NADH:ubiquinone oxidoreductase subunit AB1)
- ISCU (iron-sulfur cluster assembly enzyme)
- A0A8V0YWF9
- NFS1

GO term: L-cysteine desulfurase complex
A protein complex capable of cysteine desulfurase activity decomposing L-cysteine to L-alanine and sulfur. It belongs to a ubiquitous family of pyridoxal 5-phosphate (PLP)-dependent enzymes.
Identifier: GO:1990221
Parent terms: is a sulfurtransferase complex
Child terms with annotated genes: mitochondrial [2Fe-2S] assembly complex (4)
